Relations of Homo sapiens ODC1 in MSigDB transcription factor motif sets, through Pathway Commons

ODC1 has its expression controlled by ARNT; LEF1; MAX [PMID 8297793, 8356088, 12776737]; MYC [PMID 8297793, 8356088, 12776737]; MYOD1; NKX2-1; TCF3; TFCP2.